MKX (mohawk homeobox)
Homo sapiens, ChEA3 tissue library, fibroblast

Content: genes co-expressed with the factor in samples of this tissue

Co-expressed genes (300):
SYPL2 CITED2 FBLN1 WNT5A COL12A1 COL16A1 SLC38A11 ADAM33 USP53 DAAM2 MEGF6 SIM1 ALPK2 ODAD2 TNS3 LAMB2 THBS1 MRC2 HOXA11 SEMA3D PKD2 CYBRD1 COL1A2 LOXL4 DMPK
PAM OXTR KRT38 L1CAM AHRR EFHD1 TWIST2 ADGRA2 ADAMTS1 GRIA3 FSTL1 FKBP9 CPXM2 CACNA1C COL15A1 COLEC12 LMO7 THNSL2 CTIF NFATC4 MOXD1 MASP1 STAC RNF150 INPP4B
TTC7A SEPTIN10 COBLL1 FBLN2 PTPRM ALX4 CTSZ RECK CALD1 THBS2 DRAM1 CBX7 CNOT12 MAB21L1 ZHX3 IRAG1 TSHZ1 SLC9D1 VGLL3 JDP2 KANK2 CCDC188 EVC GPR176 MTCL1
FHL1 RIC1 MYO1C GAS1 TRAM1 NIPAL2 CCDC71L NEK7 CYTH3 CNTNAP1 LRP1 SOCS5 LAYN ARHGEF25 CD99L2 CTDSP1 CAVIN1 COL8A2 ARRDC4 CALCOCO1 ATP8B2 HOXA13 PTK7 LAMA2 ARHGAP29
H6PD MYOF SHOX2 CTD-2228K2.1 PARD3B SVEP1 C1RL ATXN7L2 HDAC7 VSIR CRIM1 PAPSS2 TMEM119 C10orf105 SPEG PARVA LOXL2 IGFBP4 SULF1 PDE1C GRIA1 CEMIP CERCAM ZCCHC24 TIMP2
GABRE PDGFRB MXRA5 SEPTIN11 PRSS12 ALDH1L2 TEAD1 SHROOM3 BMP2K CUL4B AEBP1 GLS PTPN13 APP FMN2 MSRB3 STIM1 CPZ MME UBL3 ANO6 LAMC1 PXDC1 AKAP6 RUNX1
FBXL7 ARHGAP23 RAB3GAP1 TBX3 GRIK2 NBR1 ZBTB47 AC138969.4 MYO1D GABARAPL1 LHX9 FARP1 PGRMC1 ADM ATP8B1 RHOQ MDFIC SLC6A9 TNS2 ATP2B4 PODN MBTPS1 C6orf89 SYNPO2 VASN
AMOTL2 CD81 TNRC18 VIT LAMP1 DCLK2 MAN2B2 KIRREL3 EXT1 SCN8A ADAMTS2 ACKR4 FKBP10 CTDSP2 ANKRD13A PLA2R1 OLFM4 PKD1 STAT6 CBLN3 MAN2B1 NAGLU SRC NUCB1 ITIH5
LUM PKD1P1 EHBP1L1 WDTC1 ARHGEF17 FRMD6 ADAMTSL4 KRT34 VDR CTSF NDST1 SLC38A10 KIRREL1 NUMA1 EHBP1 CLIP4 CYS1 RP4-798A17.5 SASH1 SNX19 SSC5D KLHL29 PRELP ATF6B PIGZ
MAN2C1 ABCA2 ROBO2 DENND2B OSBPL5 MTSS2 PLXNB2 TBC1D2B AHNAK LMOD1 MLLT6 LRRFIP2 SNX18 SLC35E2B IGFBP3 ADCY3 PLXND1 FAM13B SSTR1 B3GNT9 ZC3H7B CHD3 SEMA3B SECTM1 TLE4
APPL2 SLC12A4 NPIPA1 LTBP3 ATP5PBP5 RARG GHDC ABCC3 OPLAH SBSPON ARHGEF2 PCOLCE GAA PTPRK KHNYN SLC6A6 CTDSPL TMEM127 SNX33 GPR17 SMARCA2 ARHGEF40 STK38 OGT CD151
BCL2L2 FBN1 FBLN5 PTPN21 FLNA TMEM240 LMCD1 COL8A1 PEAK1 ADGRD1 SYDE1 MAST2 TGFBR1 ADM2 GLIS2 SAMD4A AC004231.7 C1R PDE8B GSDMD KRTAP1-5 TBC1D3K YAP1 LRRN4CL HEATR5A
